Chemical carcinogenesis - receptor activation (part 2 of 2)
Homo sapiens, miEAA, KEGG mature

microRNAs, continued:
hsa-miR-4722-5p, hsa-miR-4723-3p, hsa-miR-4723-5p, hsa-miR-4724-3p, hsa-miR-4724-5p, hsa-miR-4725-3p, hsa-miR-4725-5p, hsa-miR-4726-3p, hsa-miR-4726-5p, hsa-miR-4727-5p, hsa-miR-4728-5p, hsa-miR-4729, hsa-miR-4731-3p, hsa-miR-4731-5p, hsa-miR-4732-5p, hsa-miR-4733-3p, hsa-miR-4733-5p, hsa-miR-4734, hsa-miR-4735-3p, hsa-miR-4735-5p, hsa-miR-4738-3p, hsa-miR-4738-5p, hsa-miR-4739, hsa-miR-4741, hsa-miR-4742-3p,
hsa-miR-4743-3p, hsa-miR-4743-5p, hsa-miR-4744, hsa-miR-4746-3p, hsa-miR-4747-5p, hsa-miR-4748, hsa-miR-4749-3p, hsa-miR-4749-5p, hsa-miR-4753-3p, hsa-miR-4753-5p, hsa-miR-4755-3p, hsa-miR-4755-5p, hsa-miR-4756-3p, hsa-miR-4756-5p, hsa-miR-4757-3p, hsa-miR-4758-3p, hsa-miR-4760-3p, hsa-miR-4760-5p, hsa-miR-4761-3p, hsa-miR-4761-5p, hsa-miR-4762-5p, hsa-miR-4763-5p, hsa-miR-4766-5p, hsa-miR-4768-3p, hsa-miR-4768-5p,
hsa-miR-4769-3p, hsa-miR-4769-5p, hsa-miR-4770, hsa-miR-4772-3p, hsa-miR-4773, hsa-miR-4774-3p, hsa-miR-4774-5p, hsa-miR-4775, hsa-miR-4776-3p, hsa-miR-4777-3p, hsa-miR-4778-3p, hsa-miR-4778-5p, hsa-miR-4779, hsa-miR-4780, hsa-miR-4781-3p, hsa-miR-4782-3p, hsa-miR-4782-5p, hsa-miR-4783-5p, hsa-miR-4784, hsa-miR-4786-5p, hsa-miR-4787-5p, hsa-miR-4789-3p, hsa-miR-4789-5p, hsa-miR-4791, hsa-miR-4793-3p,
hsa-miR-4793-5p, hsa-miR-4795-5p, hsa-miR-4796-3p, hsa-miR-4797-3p, hsa-miR-4797-5p, hsa-miR-4798-3p, hsa-miR-4799-5p, hsa-miR-4801, hsa-miR-4803, hsa-miR-4804-3p, hsa-miR-483-3p, hsa-miR-483-5p, hsa-miR-484, hsa-miR-485-3p, hsa-miR-485-5p, hsa-miR-486-3p, hsa-miR-486-5p, hsa-miR-487a-3p, hsa-miR-487a-5p, hsa-miR-487b-3p, hsa-miR-487b-5p, hsa-miR-488-5p, hsa-miR-489-3p, hsa-miR-490-3p, hsa-miR-490-5p,
hsa-miR-491-3p, hsa-miR-491-5p, hsa-miR-492, hsa-miR-493-5p, hsa-miR-494-3p, hsa-miR-495-3p, hsa-miR-496, hsa-miR-497-3p, hsa-miR-497-5p, hsa-miR-498-5p, hsa-miR-4999-5p, hsa-miR-499a-3p, hsa-miR-499a-5p, hsa-miR-499b-3p, hsa-miR-499b-5p, hsa-miR-5000-3p, hsa-miR-5000-5p, hsa-miR-5001-3p, hsa-miR-5001-5p, hsa-miR-5002-3p, hsa-miR-5003-3p, hsa-miR-5003-5p, hsa-miR-5004-5p, hsa-miR-5006-3p, hsa-miR-5006-5p,
hsa-miR-5007-3p, hsa-miR-5007-5p, hsa-miR-5008-5p, hsa-miR-5009-3p, hsa-miR-500a-3p, hsa-miR-500a-5p, hsa-miR-500b-3p, hsa-miR-500b-5p, hsa-miR-501-3p, hsa-miR-501-5p, hsa-miR-5010-3p, hsa-miR-5010-5p, hsa-miR-5011-5p, hsa-miR-502-3p, hsa-miR-502-5p, hsa-miR-503-5p, hsa-miR-504-3p, hsa-miR-504-5p, hsa-miR-5047, hsa-miR-505-3p, hsa-miR-505-5p, hsa-miR-506-3p, hsa-miR-506-5p, hsa-miR-507, hsa-miR-508-3p,
hsa-miR-508-5p, hsa-miR-5087, hsa-miR-5088-3p, hsa-miR-5088-5p, hsa-miR-5089-3p, hsa-miR-5089-5p, hsa-miR-509-3-5p, hsa-miR-509-3p, hsa-miR-509-5p, hsa-miR-5094, hsa-miR-510-3p, hsa-miR-510-5p, hsa-miR-5100, hsa-miR-511-3p, hsa-miR-511-5p, hsa-miR-512-3p, hsa-miR-512-5p, hsa-miR-513a-3p, hsa-miR-513a-5p, hsa-miR-513b-5p, hsa-miR-513c-3p, hsa-miR-513c-5p, hsa-miR-514a-5p, hsa-miR-514b-5p, hsa-miR-515-5p,
hsa-miR-516a-3p, hsa-miR-516a-5p, hsa-miR-516b-3p, hsa-miR-516b-5p, hsa-miR-5186, hsa-miR-5189-5p, hsa-miR-518a-3p, hsa-miR-518a-5p, hsa-miR-518b, hsa-miR-518c-3p, hsa-miR-518c-5p, hsa-miR-518d-3p, hsa-miR-518d-5p, hsa-miR-518e-5p, hsa-miR-518f-3p, hsa-miR-518f-5p, hsa-miR-5190, hsa-miR-5193, hsa-miR-5194, hsa-miR-5195-3p, hsa-miR-5195-5p, hsa-miR-5196-3p, hsa-miR-5196-5p, hsa-miR-5197-3p, hsa-miR-5197-5p,
hsa-miR-519a-3p, hsa-miR-519a-5p, hsa-miR-519b-3p, hsa-miR-519b-5p, hsa-miR-519c-3p, hsa-miR-519c-5p, hsa-miR-519d-3p, hsa-miR-519d-5p, hsa-miR-519e-5p, hsa-miR-520a-3p, hsa-miR-520a-5p, hsa-miR-520b-3p, hsa-miR-520c-3p, hsa-miR-520c-5p, hsa-miR-520d-3p, hsa-miR-520d-5p, hsa-miR-520e-3p, hsa-miR-520f-3p, hsa-miR-520f-5p, hsa-miR-520g-3p, hsa-miR-520g-5p, hsa-miR-520h, hsa-miR-522-3p, hsa-miR-522-5p, hsa-miR-523-5p,
hsa-miR-524-3p, hsa-miR-524-5p, hsa-miR-525-3p, hsa-miR-525-5p, hsa-miR-526a-5p, hsa-miR-526b-3p, hsa-miR-526b-5p, hsa-miR-527, hsa-miR-532-3p, hsa-miR-532-5p, hsa-miR-539-3p, hsa-miR-541-3p, hsa-miR-541-5p, hsa-miR-542-3p, hsa-miR-542-5p, hsa-miR-543, hsa-miR-544a, hsa-miR-544b, hsa-miR-545-3p, hsa-miR-545-5p, hsa-miR-548a-5p, hsa-miR-548aa, hsa-miR-548ab, hsa-miR-548ac, hsa-miR-548ad-5p,
hsa-miR-548ae-3p, hsa-miR-548ae-5p, hsa-miR-548ag, hsa-miR-548ah-3p, hsa-miR-548ah-5p, hsa-miR-548ai, hsa-miR-548aj-3p, hsa-miR-548aj-5p, hsa-miR-548ak, hsa-miR-548am-3p, hsa-miR-548am-5p, hsa-miR-548an, hsa-miR-548ap-3p, hsa-miR-548ap-5p, hsa-miR-548aq-3p, hsa-miR-548aq-5p, hsa-miR-548ar-5p, hsa-miR-548as-3p, hsa-miR-548as-5p, hsa-miR-548at-3p, hsa-miR-548at-5p, hsa-miR-548au-3p, hsa-miR-548au-5p, hsa-miR-548av-5p, hsa-miR-548aw,
hsa-miR-548ay-3p, hsa-miR-548ay-5p, hsa-miR-548az-5p, hsa-miR-548b-3p, hsa-miR-548b-5p, hsa-miR-548ba, hsa-miR-548bb-3p, hsa-miR-548bb-5p, hsa-miR-548c-3p, hsa-miR-548c-5p, hsa-miR-548d-3p, hsa-miR-548d-5p, hsa-miR-548e-5p, hsa-miR-548f-5p, hsa-miR-548g-5p, hsa-miR-548h-3p, hsa-miR-548h-5p, hsa-miR-548i, hsa-miR-548j-3p, hsa-miR-548j-5p, hsa-miR-548k, hsa-miR-548l, hsa-miR-548n, hsa-miR-548o-3p, hsa-miR-548o-5p,
hsa-miR-548p, hsa-miR-548s, hsa-miR-548t-3p, hsa-miR-548t-5p, hsa-miR-548u, hsa-miR-548v, hsa-miR-548w, hsa-miR-548x-3p, hsa-miR-548x-5p, hsa-miR-548y, hsa-miR-548z, hsa-miR-550a-3-5p, hsa-miR-550a-3p, hsa-miR-550a-5p, hsa-miR-550b-2-5p, hsa-miR-550b-3p, hsa-miR-552-3p, hsa-miR-552-5p, hsa-miR-556-5p, hsa-miR-557, hsa-miR-5571-3p, hsa-miR-5571-5p, hsa-miR-5572, hsa-miR-5579-5p, hsa-miR-558,
hsa-miR-5580-3p, hsa-miR-5581-3p, hsa-miR-5581-5p, hsa-miR-5582-3p, hsa-miR-5582-5p, hsa-miR-5583-3p, hsa-miR-5583-5p, hsa-miR-5584-3p, hsa-miR-5585-3p, hsa-miR-5586-3p, hsa-miR-5586-5p, hsa-miR-5587-3p, hsa-miR-5587-5p, hsa-miR-5589-3p, hsa-miR-5589-5p, hsa-miR-559, hsa-miR-5590-3p, hsa-miR-5590-5p, hsa-miR-5591-3p, hsa-miR-5591-5p, hsa-miR-561-3p, hsa-miR-562, hsa-miR-563, hsa-miR-564, hsa-miR-567,
hsa-miR-568, hsa-miR-5681a, hsa-miR-5682, hsa-miR-5683, hsa-miR-5685, hsa-miR-5688, hsa-miR-569, hsa-miR-5690, hsa-miR-5692a, hsa-miR-5692b, hsa-miR-5692c, hsa-miR-5693, hsa-miR-5694, hsa-miR-5695, hsa-miR-5696, hsa-miR-5697, hsa-miR-5698, hsa-miR-5699-3p, hsa-miR-5699-5p, hsa-miR-570-5p, hsa-miR-5702, hsa-miR-5703, hsa-miR-5706, hsa-miR-573, hsa-miR-5739,
hsa-miR-574-3p, hsa-miR-574-5p, hsa-miR-575, hsa-miR-576-3p, hsa-miR-576-5p, hsa-miR-577, hsa-miR-578, hsa-miR-5787, hsa-miR-579-3p, hsa-miR-580-3p, hsa-miR-581, hsa-miR-582-5p, hsa-miR-583, hsa-miR-584-3p, hsa-miR-584-5p, hsa-miR-585-3p, hsa-miR-586, hsa-miR-587, hsa-miR-589-3p, hsa-miR-590-5p, hsa-miR-591, hsa-miR-592, hsa-miR-593-3p, hsa-miR-593-5p, hsa-miR-595,
hsa-miR-596, hsa-miR-597-3p, hsa-miR-597-5p, hsa-miR-598-5p, hsa-miR-599, hsa-miR-600, hsa-miR-603, hsa-miR-605-3p, hsa-miR-605-5p, hsa-miR-607, hsa-miR-6071, hsa-miR-6072, hsa-miR-6073, hsa-miR-6074, hsa-miR-6077, hsa-miR-6079, hsa-miR-608, hsa-miR-6080, hsa-miR-6081, hsa-miR-6083, hsa-miR-6085, hsa-miR-6086, hsa-miR-6088, hsa-miR-6089, hsa-miR-6090,
hsa-miR-612, hsa-miR-6125, hsa-miR-6126, hsa-miR-6127, hsa-miR-6128, hsa-miR-6129, hsa-miR-613, hsa-miR-6130, hsa-miR-6132, hsa-miR-6133, hsa-miR-6134, hsa-miR-615-3p, hsa-miR-615-5p, hsa-miR-616-3p, hsa-miR-616-5p, hsa-miR-6165, hsa-miR-618, hsa-miR-619-5p, hsa-miR-622, hsa-miR-623, hsa-miR-624-3p, hsa-miR-624-5p, hsa-miR-625-3p, hsa-miR-625-5p, hsa-miR-626,
hsa-miR-627-3p, hsa-miR-627-5p, hsa-miR-630, hsa-miR-632, hsa-miR-633, hsa-miR-634, hsa-miR-636, hsa-miR-637, hsa-miR-638, hsa-miR-640, hsa-miR-641, hsa-miR-642a-3p, hsa-miR-642a-5p, hsa-miR-642b-3p, hsa-miR-642b-5p, hsa-miR-644a, hsa-miR-646, hsa-miR-647, hsa-miR-6499-3p, hsa-miR-650, hsa-miR-6500-3p, hsa-miR-6500-5p, hsa-miR-6501-3p, hsa-miR-6501-5p, hsa-miR-6502-5p,
hsa-miR-6503-3p, hsa-miR-6503-5p, hsa-miR-6504-3p, hsa-miR-6506-5p, hsa-miR-6507-3p, hsa-miR-6507-5p, hsa-miR-6508-3p, hsa-miR-6508-5p, hsa-miR-6509-3p, hsa-miR-651-3p, hsa-miR-6510-5p, hsa-miR-6511a-3p, hsa-miR-6511a-5p, hsa-miR-6511b-3p, hsa-miR-6511b-5p, hsa-miR-6512-3p, hsa-miR-6513-3p, hsa-miR-6513-5p, hsa-miR-6514-3p, hsa-miR-6515-5p, hsa-miR-6516-3p, hsa-miR-6516-5p, hsa-miR-652-3p, hsa-miR-653-3p, hsa-miR-654-3p,
hsa-miR-654-5p, hsa-miR-655-3p, hsa-miR-655-5p, hsa-miR-656-3p, hsa-miR-658, hsa-miR-660-3p, hsa-miR-661, hsa-miR-662, hsa-miR-663a, hsa-miR-664a-3p, hsa-miR-664b-3p, hsa-miR-665, hsa-miR-668-3p, hsa-miR-668-5p, hsa-miR-670-5p, hsa-miR-671-5p, hsa-miR-6715a-3p, hsa-miR-6716-5p, hsa-miR-6720-5p, hsa-miR-6721-5p, hsa-miR-6722-3p, hsa-miR-6726-3p, hsa-miR-6726-5p, hsa-miR-6727-3p, hsa-miR-6728-3p,
hsa-miR-6728-5p, hsa-miR-6731-5p, hsa-miR-6732-3p, hsa-miR-6732-5p, hsa-miR-6733-3p, hsa-miR-6733-5p, hsa-miR-6734-3p, hsa-miR-6734-5p, hsa-miR-6735-3p, hsa-miR-6736-3p, hsa-miR-6736-5p, hsa-miR-6737-5p, hsa-miR-6738-5p, hsa-miR-6739-3p, hsa-miR-6739-5p, hsa-miR-6741-3p, hsa-miR-6741-5p, hsa-miR-6742-3p, hsa-miR-6743-5p, hsa-miR-6745, hsa-miR-6746-5p, hsa-miR-6747-3p, hsa-miR-6747-5p, hsa-miR-6748-3p, hsa-miR-6748-5p,
hsa-miR-6749-3p, hsa-miR-6749-5p, hsa-miR-675-3p, hsa-miR-675-5p, hsa-miR-6750-3p, hsa-miR-6751-3p, hsa-miR-6751-5p, hsa-miR-6752-3p, hsa-miR-6752-5p, hsa-miR-6753-3p, hsa-miR-6754-3p, hsa-miR-6754-5p, hsa-miR-6755-3p, hsa-miR-6755-5p, hsa-miR-6756-3p, hsa-miR-6756-5p, hsa-miR-6757-3p, hsa-miR-6757-5p, hsa-miR-6758-5p, hsa-miR-6759-5p, hsa-miR-676-5p, hsa-miR-6760-3p, hsa-miR-6760-5p, hsa-miR-6762-3p, hsa-miR-6763-3p,
hsa-miR-6763-5p, hsa-miR-6764-3p, hsa-miR-6764-5p, hsa-miR-6765-3p, hsa-miR-6765-5p, hsa-miR-6766-5p, hsa-miR-6768-3p, hsa-miR-6768-5p, hsa-miR-6769a-3p, hsa-miR-6769a-5p, hsa-miR-6769b-3p, hsa-miR-6769b-5p, hsa-miR-6770-3p, hsa-miR-6770-5p, hsa-miR-6771-3p, hsa-miR-6771-5p, hsa-miR-6772-5p, hsa-miR-6773-3p, hsa-miR-6775-3p, hsa-miR-6776-5p, hsa-miR-6777-3p, hsa-miR-6777-5p, hsa-miR-6778-3p, hsa-miR-6778-5p, hsa-miR-6779-5p,
hsa-miR-6780a-3p, hsa-miR-6780a-5p, hsa-miR-6780b-3p, hsa-miR-6780b-5p, hsa-miR-6781-3p, hsa-miR-6782-3p, hsa-miR-6783-3p, hsa-miR-6783-5p, hsa-miR-6784-3p, hsa-miR-6785-5p, hsa-miR-6786-3p, hsa-miR-6786-5p, hsa-miR-6787-3p, hsa-miR-6787-5p, hsa-miR-6788-5p, hsa-miR-6789-3p, hsa-miR-6789-5p, hsa-miR-6790-3p, hsa-miR-6791-3p, hsa-miR-6791-5p, hsa-miR-6792-3p, hsa-miR-6792-5p, hsa-miR-6793-3p, hsa-miR-6793-5p, hsa-miR-6794-3p,
hsa-miR-6794-5p, hsa-miR-6795-3p, hsa-miR-6795-5p, hsa-miR-6796-3p, hsa-miR-6797-5p, hsa-miR-6798-3p, hsa-miR-6798-5p, hsa-miR-6799-5p, hsa-miR-6800-3p, hsa-miR-6801-5p, hsa-miR-6802-5p, hsa-miR-6803-5p, hsa-miR-6804-3p, hsa-miR-6804-5p, hsa-miR-6805-5p, hsa-miR-6807-5p, hsa-miR-6808-3p, hsa-miR-6808-5p, hsa-miR-6809-3p, hsa-miR-6810-5p, hsa-miR-6811-3p, hsa-miR-6811-5p, hsa-miR-6812-5p, hsa-miR-6813-5p, hsa-miR-6815-5p,
hsa-miR-6816-3p, hsa-miR-6816-5p, hsa-miR-6817-3p, hsa-miR-6817-5p, hsa-miR-6818-3p, hsa-miR-6818-5p, hsa-miR-6819-3p, hsa-miR-6819-5p, hsa-miR-6820-3p, hsa-miR-6821-3p, hsa-miR-6821-5p, hsa-miR-6824-3p, hsa-miR-6824-5p, hsa-miR-6825-5p, hsa-miR-6826-3p, hsa-miR-6826-5p, hsa-miR-6827-5p, hsa-miR-6828-3p, hsa-miR-6828-5p, hsa-miR-6829-3p, hsa-miR-6829-5p, hsa-miR-6830-3p, hsa-miR-6830-5p, hsa-miR-6831-5p, hsa-miR-6832-3p,
hsa-miR-6832-5p, hsa-miR-6833-3p, hsa-miR-6833-5p, hsa-miR-6834-5p, hsa-miR-6835-3p, hsa-miR-6835-5p, hsa-miR-6836-3p, hsa-miR-6836-5p, hsa-miR-6837-5p, hsa-miR-6838-3p, hsa-miR-6838-5p, hsa-miR-6840-3p, hsa-miR-6841-3p, hsa-miR-6842-3p, hsa-miR-6842-5p, hsa-miR-6843-3p, hsa-miR-6844, hsa-miR-6845-3p, hsa-miR-6846-3p, hsa-miR-6846-5p, hsa-miR-6847-3p, hsa-miR-6847-5p, hsa-miR-6848-3p, hsa-miR-6848-5p, hsa-miR-6849-3p,
hsa-miR-6849-5p, hsa-miR-6850-3p, hsa-miR-6851-5p, hsa-miR-6852-3p, hsa-miR-6852-5p, hsa-miR-6853-3p, hsa-miR-6853-5p, hsa-miR-6854-3p, hsa-miR-6854-5p, hsa-miR-6855-5p, hsa-miR-6856-5p, hsa-miR-6857-5p, hsa-miR-6858-3p, hsa-miR-6858-5p, hsa-miR-6859-3p, hsa-miR-6859-5p, hsa-miR-6860, hsa-miR-6862-3p, hsa-miR-6862-5p, hsa-miR-6864-3p, hsa-miR-6865-5p, hsa-miR-6866-3p, hsa-miR-6866-5p, hsa-miR-6867-3p, hsa-miR-6867-5p,
hsa-miR-6868-3p, hsa-miR-6869-5p, hsa-miR-6870-3p, hsa-miR-6870-5p, hsa-miR-6871-3p, hsa-miR-6871-5p, hsa-miR-6872-3p, hsa-miR-6873-3p, hsa-miR-6873-5p, hsa-miR-6874-3p, hsa-miR-6874-5p, hsa-miR-6875-3p, hsa-miR-6875-5p, hsa-miR-6876-3p, hsa-miR-6877-3p, hsa-miR-6878-5p, hsa-miR-6879-3p, hsa-miR-6880-5p, hsa-miR-6881-3p, hsa-miR-6883-3p, hsa-miR-6883-5p, hsa-miR-6884-3p, hsa-miR-6884-5p, hsa-miR-6885-3p, hsa-miR-6885-5p,
hsa-miR-6886-3p, hsa-miR-6887-3p, hsa-miR-6887-5p, hsa-miR-6888-3p, hsa-miR-6888-5p, hsa-miR-6889-5p, hsa-miR-6890-3p, hsa-miR-6890-5p, hsa-miR-6891-3p, hsa-miR-6891-5p, hsa-miR-6892-3p, hsa-miR-6893-3p, hsa-miR-6893-5p, hsa-miR-6894-3p, hsa-miR-6894-5p, hsa-miR-6895-3p, hsa-miR-7-1-3p, hsa-miR-7-2-3p, hsa-miR-7-5p, hsa-miR-708-3p, hsa-miR-708-5p, hsa-miR-7106-3p, hsa-miR-7106-5p, hsa-miR-7107-3p, hsa-miR-7107-5p,
hsa-miR-7109-3p, hsa-miR-7109-5p, hsa-miR-711, hsa-miR-7110-3p, hsa-miR-7110-5p, hsa-miR-7111-3p, hsa-miR-7111-5p, hsa-miR-7112-3p, hsa-miR-7113-3p, hsa-miR-7113-5p, hsa-miR-7114-3p, hsa-miR-7114-5p, hsa-miR-7151-3p, hsa-miR-7152-5p, hsa-miR-7153-3p, hsa-miR-7154-3p, hsa-miR-7154-5p, hsa-miR-7155-5p, hsa-miR-7156-3p, hsa-miR-7156-5p, hsa-miR-7157-5p, hsa-miR-7158-3p, hsa-miR-7158-5p, hsa-miR-7159-5p, hsa-miR-7160-5p,
hsa-miR-7161-5p, hsa-miR-7162-3p, hsa-miR-7162-5p, hsa-miR-718, hsa-miR-744-3p, hsa-miR-744-5p, hsa-miR-7515, hsa-miR-758-3p, hsa-miR-758-5p, hsa-miR-759, hsa-miR-760, hsa-miR-761, hsa-miR-762, hsa-miR-764, hsa-miR-765, hsa-miR-766-3p, hsa-miR-767-3p, hsa-miR-769-3p, hsa-miR-769-5p, hsa-miR-770-5p, hsa-miR-7702, hsa-miR-7703, hsa-miR-7704, hsa-miR-7705, hsa-miR-7706,
hsa-miR-7844-5p, hsa-miR-7845-5p, hsa-miR-7847-3p, hsa-miR-7852-3p, hsa-miR-7853-5p, hsa-miR-7854-3p, hsa-miR-7855-5p, hsa-miR-7856-5p, hsa-miR-7973, hsa-miR-7974, hsa-miR-7977, hsa-miR-802, hsa-miR-8052, hsa-miR-8054, hsa-miR-8057, hsa-miR-8061, hsa-miR-8063, hsa-miR-8064, hsa-miR-8066, hsa-miR-8067, hsa-miR-8068, hsa-miR-8069, hsa-miR-8071, hsa-miR-8072, hsa-miR-8073,
hsa-miR-8074, hsa-miR-8076, hsa-miR-8077, hsa-miR-8079, hsa-miR-8080, hsa-miR-8081, hsa-miR-8082, hsa-miR-8083, hsa-miR-8084, hsa-miR-8085, hsa-miR-8087, hsa-miR-8089, hsa-miR-8485, hsa-miR-873-3p, hsa-miR-873-5p, hsa-miR-874-3p, hsa-miR-875-3p, hsa-miR-875-5p, hsa-miR-876-3p, hsa-miR-877-3p, hsa-miR-877-5p, hsa-miR-887-5p, hsa-miR-888-3p, hsa-miR-889-3p, hsa-miR-889-5p,
hsa-miR-890, hsa-miR-891a-3p, hsa-miR-891b, hsa-miR-892a, hsa-miR-892b, hsa-miR-892c-3p, hsa-miR-892c-5p, hsa-miR-9-3p, hsa-miR-9-5p, hsa-miR-920, hsa-miR-921, hsa-miR-922, hsa-miR-924, hsa-miR-92a-1-5p, hsa-miR-92a-2-5p, hsa-miR-92a-3p, hsa-miR-92b-3p, hsa-miR-92b-5p, hsa-miR-93-3p, hsa-miR-93-5p, hsa-miR-933, hsa-miR-935, hsa-miR-936, hsa-miR-937-5p, hsa-miR-938,
hsa-miR-939-3p, hsa-miR-939-5p, hsa-miR-940, hsa-miR-942-3p, hsa-miR-942-5p, hsa-miR-944, hsa-miR-95-3p, hsa-miR-95-5p, hsa-miR-9500, hsa-miR-96-3p, hsa-miR-96-5p, hsa-miR-98-3p, hsa-miR-98-5p, hsa-miR-99a-3p, hsa-miR-99a-5p, hsa-miR-99b-3p, hsa-miR-99b-5p
